# glycine dehydrogenase (decarboxylating) activity

Organism: Gallus gallus
Source: Gene Ontology annotations
Aspect: molecular function
Evidence codes: EXP inferred from experiment; IBA biological aspect of ancestor; IEA electronic annotation; ISS sequence or structural similarity

Catalysis of the reaction: N(6)-[(R)-lipoyl]-L-lysyl-[glycine-cleavage complex H protein] + glycine + H+ = N(6)-[(R)-S(8)-aminomethyldihydrolipoyl]-L-lysyl-[glycine-cleavage complex H protein] + CO2.

Genes annotated directly (1):
- GLDC (glycine decarboxylase): enables, EXP PMID:1993704; EXP PMID:7440562; EXP PMID:7440563; IEA; 2 more

Identifier: GO:0004375
Parent terms: is a oxidoreductase activity, acting on the CH-NH2 group of donors, disulfide as acceptor
